gga-miR-7438-5p
Gallus gallus, miRDB v6.0

Method: targets predicted by MirTarget, scored from 50 to 100; a score above 80 is most likely real

Predicted targets, score 80 to 90 (260):
PELI3, TRIM23, PTAR1, DYRK2, AKTIP, AEBP2, KHDRBS3, SEC14L5, HOOK3, PECR, ANGEL1, LCOR, CAMSAP2, SLC3A1, PGM3, CTNNA3, USPL1, RBPMS2, DACH1, KERA, TMEM47, PPP3CA, FOXA1, TENM1, PPP2R3A,
SDF2L1, ACER2, YPEL1, AURKB, BEND4, RIPK4, STIM2, MAPK1IP1L, ZNF280D, NCAM2, TMEM135, TFB1M, C15orf61, DCDC2, F3, PHTF2, NELFB, FAM49B, CCNE1, KLHL4, PAPD7, ADGRL2, DMXL1, GPX8, TRPC1,
USP25, RNF44, MBTD1, KLF10, KLHL34, BAG1, KIF5C, SLITRK4, TSHZ3, P2RX5, GABRG2, CLN8, LMO7, KCNJ1, CENPW, SF3B6, MSRB3, CREG2, GATM, PCDH9, IL1RAPL2, ZBTB14, SLC30A4, SLC39A12, YIPF6,
BBX, EPHA3, PANK3, CDC14B, MAN1B1, NPAS3, MANEA, SEC63, ANKRD12, NUDT12, SELENOF, NLGN1, HOXA5, MBNL2, SGK1, THL, PPP1R2, STRBP, CCDC85A, NR2C2, MSANTD4, PHACTR2, GLOD5, SCYL2, GCNT1,
PMCH, LOC107053246, EXOSC7, PIGA, COL21A1, TMPRSS15, LOC415324, RPAP2, NAA35, SLC44A5, CWC22, FSTL5, KCNK13, MTPAP, TTC7B, IKZF1, LSM14A, AGA, SSBP2, LSS, CAPZA2, HHIP, KLHL31, FBXL14, VPS50,
ATP5MK, NUDT7, DNAJC1, NRBF2, FGF7, MIB1, BTF3, TPPP, PGBD5, RTN4, MICU3, PCDH10, TEDC1, UBE2Z, TMEM128, KLHL11, NANP, DAPK1, SLC9A3, IKZF2, ISCU, ALDH5A1, IFNAR1, FUBP1, SLC6A4,
SRSF6, PLEKHD1, DLD, NFAT5, ZDHHC6, RASSF6, WDR33, RPP40, PKN3, ZMAT3, DAB1, METTL4, MACIR, SRPRB, ELL2, CDX4, ADRA1A, BICD1, OPRM1, SCG3, MYRIP, NFS1, NSUN3, DCLK3, PTH,
NECAP2, ERBB4, ADGRG6, LRIG1, UBQLN1, ANAPC4, LOC100857197, SLC35F1, EIF2B2, GNS, NETO1, RAB11FIP2, PITPNC1, SDF4, RAPGEF2, B3GALT2, INTS6, TRAPPC13, ARHGAP6, KRAS, PPARA, TCP11L1, WDR89, FA2H, USP46,
PI4K2B, GRIK4, TSHZ2, PTPN3, ARFGAP3, SLC35F5, LIN7C, ANO5, POLR3G, LMBRD1, SV2C, CTSS, MAP7, OTOGL, CRAT, GUCY2C, ANLN, SLC25A32, HGF, LOC420808, PURA, DPM1, PDIA5, CREB5, CTR9,
NRP1, HECW1, GATSL2, MYCT1, ZBTB20, BMPR1A, CRB1, CNTN3, AKAP7, TMEM200A, SIRT1, TMEM200B, MEF2A, PLEKHO1, CCNJL, ARHGAP12, SLC4A10, AFDN, FAM169A, API5, ARHGAP5, HOMER1, KCTD5, PRICKLE1, PIGN,
CACNB4, EFR3A, SNTG1, ARV1, WASF3L, MTX3, GUCY1A2, CCDC77, TMED7, MARF1

Predicted targets, score 90 to 100 (218):
ACBD5, AHR1A, ANAPC10, ANGPT2, ANKRD54, ANO3, AP1S2, AQP9, ARPP21, ATRNL1, ATXN3, B3GNT2, B4GALT6, BACE2, BCL11A, BPGM, C10orf71, C2orf69, CADM2, CALM1, CCDC186, CDH18, CEP120, CHIC1, CHN2,
CHRDL1, CLASP2, CLCN1, CLOCK, CNKSR2, CNTNAP4, COL8A1, CPEB3, CRISPLD1, DARS2, DEAF1, DENND4C, DIAPH3, DIRAS2, DOK7, DR1, E2F7, EDIL3, ELAVL4, ESRP2, FAM171A1, FAM184A, FAM198B, FAM199X, FBXO5,
FBXW2, FGF6, FLRT2, FOXP1, FSHR, FUT9, GABPA, GABRA4, GABRG1, GAN, GCN1, GNB1, GPC5, GPR180, GRIA2, GRIA4, GTF2H1, HDAC9, HLCS, HNRNPA3, HNRNPR, HRH1, IDS, IL1RL2, INSYN2B,
IRX2, ITGB8, JMY, KAT2B, KCNJ6, KCNT2, KDM5A, KIAA0825, KIF5B, KLF12, KLHL15, LARGE1, LARP4B, LIMCH1, LNPK, LOC101752260, LY75, MEGF10, MGA, MGAT4A, MIPOL1, MLLT3, MTARC1, MTMR6, MTSS1,
MYLK3, MYSM1, NAA15, NAALADL2, NAIF1, NCOA7, NECAP1, NRG3, OCIAD2, ONECUT1, ONECUT2, OSTM1, PAN3, PARP8, PARPBP, PCDH17, PCGF3, PCMTD1, PCSK5, PDE9A, PDGFB, PDGFRA, PDS5B, PHF20L1, PIK3R1,
PJA2, PLCL2, PLEKHA8, PLEKHH2, PLOD2, PPIP5K2, PPP2R5E, PPP4R4, PREX2, PROX1, PRR16, PUM1, QKI, RAB3C, RAB8B, RASGRP1, RBFOX1, RBMS1, RCL1, RIMS4, RNF111, RNF207, RORA, RUNX1T1, SBNO1,
SFRP4, SGK3, SHQ1, SHROOM2, SLC1A2, SLC1A6, SLC24A4, SLC25A16, SLC4A7, SLCO4C1, SLCO5A1, SLIT2, SLITRK6, SLTM, SMC1B, SOCS6, SPPL2A, SPRY2, ST6GAL2, ST6GALNAC5, STK17B, STRN, STXBP5, SUCLG1, SULF1,
SYTL5, TAF4, TASP1, TBC1D4, TDG, TEAD1, TET2, TLCD4, TM4SF18, TMED5, TMEM9B, TMTC2, TOB1, TOMM20, TPK1, TRAF3, TRIM67, TRMT9B, TRPC3, TSNARE1, TUBB1, TXLNG, UBE2E3, UBE2R2, VGLL4,
VMP1, VSIG10L, VSTM2A, WDR48, WDR72, WWTR1, XKR4, XKR6, YOD1, ZBTB18, ZBTB34, ZC3H7A, ZCCHC24, ZDHHC21, ZFAND6, ZNF236, ZNF518A, ZZZ3

Transcript models since retired from RefSeq, score 80 or more (341):
XM_001231776, XM_003640837, XM_003641125, XM_003641670, XM_003642990, XM_003643054, XM_004935074, XM_004935191, XM_004935194, XM_004935357, XM_004936482, XM_004936919, XM_004937195, XM_004937283, XM_004937284, XM_004937311, XM_004937339, XM_004937722, XM_004937723, XM_004937725, XM_004937731, XM_004937738, XM_004938282, XM_004938345, XM_004938639,
XM_004938836, XM_004939495, XM_004939499, XM_004939641, XM_004939692, XM_004940040, XM_004940041, XM_004940192, XM_004940221, XM_004941095, XM_004941096, XM_004941237, XM_004941414, XM_004941735, XM_004942715, XM_004945280, XM_004945282, XM_004945336, XM_004945338, XM_004945340, XM_004947729, XM_004949075, XM_004949076, XM_004949235, XM_004949251,
XM_004949394, XM_015274382, XM_015274385, XM_015274392, XM_015274396, XM_015274401, XM_015274407, XM_015274411, XM_015274425, XM_015274431, XM_015274436, XM_015274440, XM_015274443, XM_015274672, XM_015274682, XM_015275735, XM_015275736, XM_015275904, XM_015275975, XM_015276224, XM_015276398, XM_015276512, XM_015276513, XM_015276514, XM_015276826,
XM_015276873, XM_015277070, XM_015277097, XM_015277185, XM_015277237, XM_015277314, XM_015277315, XM_015277316, XM_015277519, XM_015277524, XM_015277630, XM_015277715, XM_015277811, XM_015277812, XM_015277815, XM_015277828, XM_015277832, XM_015277833, XM_015278050, XM_015278051, XM_015278054, XM_015278055, XM_015278056, XM_015278058, XM_015278182,
XM_015278183, XM_015278191, XM_015278204, XM_015278639, XM_015278680, XM_015278741, XM_015278744, XM_015278750, XM_015278755, XM_015278762, XM_015278829, XM_015278839, XM_015278841, XM_015278842, XM_015278887, XM_015278888, XM_015278889, XM_015278894, XM_015278903, XM_015278910, XM_015278958, XM_015279225, XM_015279379, XM_015279385, XM_015279386,
XM_015279387, XM_015279419, XM_015279420, XM_015279424, XM_015279565, XM_015279600, XM_015279651, XM_015279670, XM_015279854, XM_015279978, XM_015280008, XM_015280105, XM_015280196, XM_015280439, XM_015280483, XM_015280485, XM_015280783, XM_015281364, XM_015281394, XM_015281423, XM_015281424, XM_015281426, XM_015281427, XM_015281617, XM_015281619,
XM_015281620, XM_015281621, XM_015281639, XM_015281700, XM_015281701, XM_015281707, XM_015281708, XM_015281709, XM_015281711, XM_015281712, XM_015281713, XM_015281714, XM_015281716, XM_015281717, XM_015281790, XM_015281985, XM_015281992, XM_015281993, XM_015282004, XM_015282005, XM_015282006, XM_015282007, XM_015282008, XM_015282118, XM_015282121,
XM_015282122, XM_015282141, XM_015282270, XM_015282271, XM_015282273, XM_015282274, XM_015282275, XM_015282276, XM_015282277, XM_015282279, XM_015282284, XM_015282285, XM_015282415, XM_015282433, XM_015282595, XM_015282689, XM_015282770, XM_015282771, XM_015282776, XM_015282980, XM_015283123, XM_015283290, XM_015283295, XM_015283299, XM_015283435,
XM_015283503, XM_015283621, XM_015283699, XM_015283741, XM_015283742, XM_015283860, XM_015284080, XM_015284475, XM_015284477, XM_015284478, XM_015284479, XM_015284480, XM_015284481, XM_015284482, XM_015284813, XM_015284814, XM_015284949, XM_015285308, XM_015285374, XM_015285375, XM_015285376, XM_015285378, XM_015285379, XM_015285380, XM_015285381,
XM_015285382, XM_015285383, XM_015285396, XM_015285474, XM_015285552, XM_015285719, XM_015286182, XM_015286183, XM_015286317, XM_015286653, XM_015286656, XM_015286808, XM_015286809, XM_015286976, XM_015286977, XM_015287355, XM_015287388, XM_015287395, XM_015287468, XM_015287498, XM_015287696, XM_015287818, XM_015287823, XM_015287892, XM_015288705,
XM_015288794, XM_015288799, XM_015288805, XM_015288813, XM_015288956, XM_015289381, XM_015289382, XM_015289383, XM_015289385, XM_015289386, XM_015289387, XM_015289393, XM_015289577, XM_015289579, XM_015289626, XM_015289788, XM_015289820, XM_015289832, XM_015289942, XM_015290229, XM_015290375, XM_015290461, XM_015290471, XM_015290617, XM_015290629,
XM_015290685, XM_015290845, XM_015290847, XM_015290848, XM_015290852, XM_015290853, XM_015290948, XM_015290950, XM_015290952, XM_015291652, XM_015291653, XM_015291654, XM_015291656, XM_015291658, XM_015291659, XM_015291897, XM_015291944, XM_015291975, XM_015291986, XM_015291998, XM_015292358, XM_015292359, XM_015292584, XM_015292585, XM_015292586,
XM_015292588, XM_015292729, XM_015292730, XM_015292954, XM_015293116, XM_015293118, XM_015293121, XM_015294037, XM_015294277, XM_015294493, XM_015294526, XM_015294527, XM_015294530, XM_015294589, XM_015294593, XM_015294594, XM_015294595, XM_015294724, XM_015295360, XM_015295361, XM_015295365, XM_015295366, XM_015295367, XM_015297371, XM_015297543,
XM_015297545, XM_015297546, XM_015297749, XM_015299146, XM_414155, XM_415120, XM_416018, XM_416915, XM_418870, XM_419477, XM_419550, XM_419832, XM_420401, XM_420402, XM_421655, XM_422361
